Gene set: LINC00917
Species: Homo sapiens
Database: Enrichr library lncHUB lncRNA Co-Expression
Set type: genes whose expression correlates most with the named gene across public RNA-seq samples
Resource: https://amp.pharm.mssm.edu/lnchub/

Genes (100):
- ACSBG2 (acyl-CoA synthetase bubblegum family member 2)
- ACTL7A (actin like 7A)
- ACTL7B (actin like 7B)
- ACTL9 (actin like 9)
- ACTRT2 (actin related protein T2)
- ADAD1 (adenosine deaminase domain containing 1)
- ADAM30 (ADAM metallopeptidase domain 30)
- AKAP4 (A-kinase anchoring protein 4)
- ANKRD7 (ankyrin repeat domain 7)
- BOD1L2 (biorientation of chromosomes in cell division 1 like 2)
- BPIFA3 (BPI fold containing family A member 3)
- C10orf120 (chromosome 10 open reading frame 120)
- C10orf53 (chromosome 10 open reading frame 53)
- C10orf62 (chromosome 10 open reading frame 62)
- C16orf78 (chromosome 16 open reading frame 78)
- C16orf82 (chromosome 16 open reading frame 82)
- C16orf90 (chromosome 16 open reading frame 90)
- C1orf185 (chromosome 1 open reading frame 185)
- C20orf173 (chromosome 20 open reading frame 173)
- CACNG5 (calcium voltage-gated channel auxiliary subunit gamma 5)
- CAPZA3 (capping actin protein of muscle Z-line subunit alpha 3)
- CATSPERZ (catsper channel auxiliary subunit zeta)
- CCDC42 (coiled-coil domain containing 42)
- CCDC54 (coiled-coil domain containing 54)
- CCDC70 (coiled-coil domain containing 70)
- CCT8L2 (chaperonin containing TCP1 subunit 8 like 2)
- CETN1 (centrin 1)
- CIMIP4 (ciliary microtubule inner protein 4)
- CMTM2 (CKLF like MARVEL transmembrane domain containing 2)
- CYLC1 (cylicin 1)
- CYLC2 (cylicin 2)
- DEFB119 (defensin beta 119)
- DKKL1 (dickkopf like acrosomal protein 1)
- DNAJB8 (DnaJ heat shock protein family (Hsp40) member B8)
- EPPIN (epididymal peptidase inhibitor)
- EPPIN-WFDC6 (EPPIN-WFDC6 readthrough)
- FAM236A (family with sequence similarity 236 member A)
- FAM236B (family with sequence similarity 236 member B)
- FAM24A (family with sequence similarity 24 member A)
- FAM47B (family with sequence similarity 47 member B)
- FSCB (fibrous sheath CABYR binding protein)
- GARIN3 (golgi associated RAB2 interactor family member 3)
- GK2 (glycerol kinase 2)
- H1-7 (H1.7 linker histone)
- HMGB4 (high mobility group box 4)
- IQCF1 (IQ motif containing F1)
- IQCF2 (IQ motif containing F2)
- IQCF3 (IQ motif containing F3)
- IQCF5 (IQ motif containing F5)
- IRGC (immunity related GTPase cinema)
- KHDC1L (KH domain containing 1 like)
- KIF2B (kinesin family member 2B)
- LELP1 (late cornified envelope like proline rich 1)
- NOBOX (NOBOX oogenesis homeobox)
- ODF1 (outer dense fiber of sperm tails 1)
- OOSP2 (oocyte secreted protein 2)
- OVOL3 (ovo like zinc finger 3)
- P3R3URF (PIK3R3 upstream open reading frame)
- PAPOLB (poly(A) polymerase beta)
- PDHA2 (pyruvate dehydrogenase E1 subunit alpha 2)
- PGK2 (phosphoglycerate kinase 2)
- PHF7 (PHD finger protein 7)
- POM121L12 (POM121 transmembrane nucleoporin like 12)
- PPP3R2 (protein phosphatase 3 regulatory subunit B, beta)
- PRKACG (protein kinase cAMP-activated catalytic subunit gamma)
- PRM1 (protamine 1)
- PRM2 (protamine 2)
- PRM3 (protamine 3)
- PRR30 (proline rich 30)
- RNF151 (ring finger protein 151)
- SAXO1 (stabilizer of axonemal microtubules 1)
- SCP2D1 (SCP2 sterol binding domain containing 1)
- SEPTIN12 (septin 12)
- SHCBP1L (SHC binding and spindle associated 1 like)
- SLC25A31 (solute carrier family 25 member 31)
- SMCP (sperm mitochondria associated cysteine rich protein)
- SPACA7 (sperm acrosome associated 7)
- SPATA16 (spermatogenesis associated 16)
- SPATA19 (spermatogenesis associated 19)
- SPATA3 (spermatogenesis associated 3)
- SPATA31F1 (SPATA31 subfamily F member 1)
- SPEM1 (spermatid maturation 1)
- SPEM2 (SPEM family member 2)
- SPPL2C (signal peptide peptidase like 2C)
- SSMEM1 (serine rich single-pass membrane protein 1)
- SUN5 (Sad1 and UNC84 domain containing 5)
- TEX38 (testis expressed 38)
- TEX44 (testis expressed 44)
- TEX51 (testis expressed 51)
- TEX53 (testis expressed 53)
- TKTL2 (transketolase like 2)
- TMCO2 (transmembrane and coiled-coil domains 2)
- TMCO5A (transmembrane and coiled-coil domains 5A)
- TNP2 (transition protein 2)
- TPD52L3 (TPD52 like 3)
- TSACC (TSSK6 activating cochaperone)
- TSSK1B (testis specific serine kinase 1B)
- UBQLN3 (ubiquilin 3)
- ZNRF4 (zinc and ring finger 4)
- ZPBP (zona pellucida binding protein)
